Set: GOBP_RETINA_VASCULATURE_DEVELOPMENT_IN_CAMERA_TYPE_EYE
Species: Homo sapiens
Database: MSigDB 2026.2.Hs, GO biological process
Description: retina vasculature development in camera-type eye
Exact source: GO:0061298

Members (10):
BMPR2, PDGFRB, LRP5, PDGFRA, COL4A1, NRP1, FZD4, ACVR2B, ACVRL1, CYP1B1
